Therapeutic Target Database, clinical trial target

Drugs by highest clinical status
Phase 1: GSK1440115 (antagonist); SB-436811 (inhibitor)
Discontinued in Phase 2: PALOSURAN (inhibitor)
Discontinued in Phase 1: SAR101099 (antagonist)
Investigative: SB-328872 (inhibitor); Ac-[CFWKFC]-NH2 (inhibitor); Ac-FWKY-NH2 (inhibitor); Ac-[CFWkYC]-NH2 (inhibitor); urotensin II-related peptide (agonist); SB-611812 (antagonist); SB-706375 (inhibitor); AGTAD[CFWKYC]V (inhibitor); S6716 (antagonist); FL104 (agonist); Ac-WKY-NH2 (inhibitor); AC-7954 (agonist); JNJ-28318706 (inhibitor); Ac-SFWKYS-NH2 (inhibitor); ICI-199441 (inhibitor)

Function: High affinity receptor for urotensin-2 and urotensin-2B. The activity of this receptor is mediated by a G-protein that activate a phosphatidylinositol-calcium second messenger system.
Class: GPCR rhodopsin
Synonyms: Urotensin-II receptor GPR14; UTS2R; UR-II-R; G protein coupled receptor 14
Gene: UTS2R
Target: Urotensin II receptor (UTS2R)
